Blood Coagulation Disorders
Homo sapiens, Harmonizome dataset HuGE Navigator Gene-Phenotype Associations

Set type: phenotype
Association: gene-phenotype associations by automated GWAS curation
Measurement: genetic association by text-mining

Genes (23):
- ACE (angiotensin I converting enzyme)
- APOE (apolipoprotein E)
- CYP2C9 (cytochrome P450 family 2 subfamily C member 9)
- CYP4F2 (cytochrome P450 family 4 subfamily F member 2)
- F2 (coagulation factor II, thrombin)
- F5 (coagulation factor V)
- F7 (coagulation factor VII)
- ICAM1 (intercellular adhesion molecule 1)
- IL1B (interleukin 1 beta)
- IL1RN (interleukin 1 receptor antagonist)
- IL4R (interleukin 4 receptor)
- IL6 (interleukin 6)
- ITGB3 (integrin subunit beta 3)
- JAK2 (Janus kinase 2)
- MTHFR (methylenetetrahydrofolate reductase)
- NOS3 (nitric oxide synthase 3)
- PLAT (plasminogen activator, tissue type)
- SELE (selectin E)
- SELP (selectin P)
- SERPINE1 (serpin family E member 1)
- TLR4 (toll like receptor 4)
- TNF (tumor necrosis factor)
- VKORC1 (vitamin K epoxide reductase complex subunit 1)
